Organism: Candida dubliniensis CD36
Source: Gene Ontology annotations
Aspect: biological process
Evidence codes: IEA electronic annotation

Genes annotated directly (1):
- MYO2 (myosin 2): acts upstream of or within, IEA

GO term: protein transport to mating projection actin fusion focus
A process in which a protein is transported to a location within an actin fusion focus.
Identifier: GO:1904601
Synonyms: protein localisation in actin fusion focus; protein localisation to actin fusion focus; protein localization in actin fusion focus
Parent terms: is a protein transport; part of cytogamy
